calcium ion binding
Canis lupus familiaris, Gene Ontology annotations

Binding to a calcium ion (Ca2+).

Identifier: GO:0005509
Parent terms: is a metal ion binding
Child terms with annotated genes: calcium ion binding involved in regulation of presynaptic cytosolic calcium ion concentration (2); calcium ion binding involved in regulation of postsynaptic cytosolic calcium ion concentration (1)
Aspect: molecular function
Evidence codes: EXP inferred from experiment; IBA biological aspect of ancestor; IDA direct assay; IEA electronic annotation; ISS sequence or structural similarity

Genes annotated directly (8):
- BGLAP (bone gamma-carboxyglutamate protein): enables, EXP (has input ChEBI:29108) PMID:8218200; IDA PMID:8218200; IEA
- CALR (calreticulin): enables, IEA; IBA; ISS
- CASQ1 (calsequestrin 1): enables, IEA; IBA; ISS
- F9 (coagulation factor IX): enables, IEA; ISS
- ITPR2 (inositol 1,4,5-trisphosphate receptor type 2): enables, IBA
- PNLIPRP1 (pancreatic lipase related protein 1): enables, IDA PMID:9726421
- PRSS2 (serine protease 2): enables, ISS
- SLC8A1 (solute carrier family 8 member A1): enables, IDA PMID:17962412

Genes annotated directly: enables, IEA (488):
SELE, EHD4, PLCH2, DGKB, DLL3, LALBA, CDH3, MACF1, CRELD2, PLCZ1, PCDH1, PCDHGB1, USP32, ANXA3, THBS3, ACAN, CRP, PROS1, DUOX1, CAPS2, ADGRV1, AIF1L, CIB1, PLS3, LOC480667,
ANXA13, ANXA6, A0A8I3N4K0, LGALS7B, CAPN13, F10, NOTCH3, LOC100687983, SMOC2, JAG1, PADI4, SPARCL1, VWCE, CALM1, CALU, DRC8, ANXA8L1, PLA2G12A, SLC25A13, A0A8I3MK11, DUOX2, RET, PCDHB1, EPS15L1, ACTN1,
CNTNAP3, DLK1, LTBP4, PLCB4, TPO, A0A8I3N5L4, SYT5, EFCAB10, EFEMP2, SUSD1, CLSTN2, PDCD6, RASGRP3, PCDH7, LOC479600, SLC25A24, HGFAC, DST, SELL, DYSF, CDH20, PVALEF, PKD1L3, CDH22, LRP8,
CALM3, SULF2, EPDR1, A0A8I3PRX9, FLG, PON1, DNAH7, S100G, SLIT3, P4HTM, CDH19, S100A2, EFHC1, PPP3R1, CABS1, LOC119867035, WDR49, NOTCH1, EDEM2, NIN, EFCAB14, LOC487172, CDH10, TUBB4A, MATN4,
PRRG2, CD248, SYT6, DLK2, CAPN3, CELSR3, LTBP3, LOC490131, CAPN9, CAPN12, PKDREJ, S100A12, ITGB1BP2, LRP1B, CDH12, ALPL, HPCA, ANXA10, LOC489647, CNTNAP4, RGN, SPARC, PAMR1, A0A8I3N176, PPP2R3A,
FSTL5, EGFL8, A0A8I3RVQ1, PCDHGC5, CRELD1, FSTL3, A0A8I3MP73, ITSN2, FAT4, NINL, F7, MAN1A2, CDH2, PRRG3, CABP5, FSTL1, NECAB3, PLCB2, PADI2, AOAH, LPCAT2, C1R, COLEC11, SMOC1, SYT13,
ANXA4, CDHR1, ADGRE3, LOC484897, SYT10, HSF4, SLIT1, HEG1, CRACR2B, CUBN, CELSR2, A0A8I3N2Q4, THBS2, PLSCR3, A0A8I3PLS7, LOC487175, GALNT3, RASEF, RASGRP4, A0A8I3PQW5, FBN2, LOC487177, PLCH1, CACNA1B, SNCA,
SYT12, EGFL7, CDH11, CDH7, STAB1, CAPN2, UNC13C, ANXA5, PKD2L2, LOC475605, ZZEF1, ADGRL4, CDHR5, LOC487173, A0A8I3NNF8, HMCN1, TTYH2, EFCAB5, FBLN7, ANXA7, A0A8I3S7N3, PCP4, CLEC19A, CAPN1, PLCD1,
PCDH8, LRP1, SYT11, A0A8I3PLG1, RASGRP1, NECAB2, JAG2, SLC25A23, A0A8I3Q9G4, CAPN11, REPS2, CRTAC1, VIL1, OIT3, SYT2, ADGRE2, CBLC, TPT1, CEMIP2, EDEM1, A0A8I3NWB0, LOC119863999, LETM1, RYR2, CCDC47,
LCP1, LOC106557821, EFHB, PEF1, UNC13B, THBD, NOTCH2, CDH13, FKBP9, CALR3, CABP4, LOC607207, EFCAB3, CDH9, EFCAB6, TNNC1, EGFLAM, MYL10, LOC119873342, RPTN, FBN3, CBLB, A0A8I3N425, F2, EFEMP1,
ADGRE5, SPTAN1, CDH4, SYT3, PLCB1, PXDN, PLCG1, TLL1, ASPN, MYL3, PPP2R3B, MYL1, VWDE, UMOD, MASP2, EDEM3, FBN1, MYL4, PCDH10, CABP1, NELL1, MATN3, TBC1D9B, EFCC1, FKBP10,
CALN1, MCFD2, CAPS, PLCD4, FBLN1, MYL6B, CDH16, A0A8I3MHD5, SPATA21, NECAB1, MYL12B, NCAN, VWA2, TCHH, TNNC2, NELL2, STIM1, EEF2K, LOC487178, PPEF1, CDH1, CIB2, PCDH17, IQGAP1, CABP2,
NID2, THBS1, SYT7, ACTN3, PRKCSH, CRACR2A, CDH24, EPX, FSTL4, RHOT1, A0A8I3P5X9, SHH, LOC608881, CLSTN3, SCUBE2, LOC487174, A0A8I3N433, LRP4, DGKA, MGP, PCDH9, A0A8I3P130, FBLN2, TBC1D8B, LTBP1,
CELSR1, PCDH19, ADGRL3, ANXA1, SCUBE3, ITGA5, MATN2, EGFL6, PRRG4, RASGRP2, PCDHB16, CLEC3B, PPEF2, SNED1, HSPG2, DAG1, A0A8I3NNA5, CHP1, SGCA, LOC489080, GPD2, CCBE1, TRPM2, SCUBE1, TKT,
HRC, ENPP2, LOC119863934, THBS4, LPO, EHD2, CDH5, UMODL1, A0A8I3P9Q7, BRAF, CGREF1, S100A9, LOC607624, EHD3, EPS15, FAT1, UNC13A, TLL2, CDH6, LTBP2, PCDH20, ANXA2, RAB44, EFCAB9, MELK,
NPNT, COMP, PADI1, FBLN5, NOX5, LDLR, AGRN, RCN1, MAN1C1, PPP2R3C, PLCB3, BMP1, SPTA1, GAS6, DNER, SYT1, CASR, LPCAT1, SELENON, CDH17, CDH18, DOC2B, MYL9, CAPN14, RPL32,
CAPNS1, GNPTAB, CRB2, FAT2, PCDHB4, ACTN2, PADI6, NID1, CBL, TESC, MRPL17, PRRG1, FKBP7, NKD1, CDHR2, STAB2, EHD1, C1S, A0A8I3RZY4, HPCAL4, KCNIP4, PLS1, DGKG, TTN, DLL4,
LRP2, TTYH3, LOC102153034, CDHR3, SVEP1, EMR4, CABP7, VLDLR, ANXA11, MMP13, ANXA9, PROC, TNFAIP6, FAT3, PLA2G5, EFCAB7, SYT8, SYT4, MASP1, CDH23, LOC111094198, LOC102156511, TBC1D9, ADGRE1, EGF,
CETN3, CDH15, KCNIP1, SULF1, MAN1A1, TGM2, CDH26, PXDNL, A0A8I3MI36, PLA2G12B, RYR3, EFCAB11, PITPNM3, PLSCR1, MEGF6, SLC25A12, RAB11FIP3, CD93, DCHS2, PCDH18, F12, MATN1, VCAN, SLIT2, CRB1,
TENM2, DLL1, A0A8I3PUW7, EDIL3, LOC111091918, PCDH12, PRF1, RAB11FIP4, CANT1, A0A8I3PRP9, CDH8, RHBDL3, GJB2

Genes annotated directly: enables, IEA; IBA (81):
CLXN PLA2G4B CALB1 RCN3 KCNIP3 EFHD1 GUCA1A RCN2 CASQ2 MYL11 S100A16 PLA2G4E NUCB2 PLA2G1B S100P NCALD VSNL1 NUCB1 SPOCK3 CIB3 CALB2 PVALB DSG3 CALML4 CRNN
HPCAL1 GUCA1C NCS1 A0A8I3NIZ6 CETN2 PKD2 MYL7 CETN4 CETN1 CHP2 PLA2G4F FSCB A0A8I3PNY6 GCA CABYR S100A5 CLGN LOC119878428 KCNIP2 MYL2 A0A8I3RY45 AIF1 SPOCK2 DSG2 CANX
CALML5 PLA2G2F RCVRN PLA2G2D PCDH15 DSG1 S100A4 DSC2 SCGN S100A1 DSC3 MICU1 A0A8I3NMZ8 GUCA1B PLA2G4A PKD2L1 S100A3 CIB4 PLA2G10 MYL5 PLA2G4D SPOCK1 SDF4 DSG4 SRI
PLA2G2C PLA2G2E CALML6 MICU3 MICU2 S100A8

Genes annotated directly: enables, IBA; IEA (16):
A0A8I3QXU3, ESYT1, STIM2, ESYT2, MCTP1, SNTN, DHH, OTOF, C2CD5, S100A13, ESYT3, LOC119881359, MCTP2, LOC119867319, S100A10, IHH
